Organism: Homo sapiens
Source: Harmonizome dataset GO Biological Process Annotations 2025
Set type: biological process
Association: gene-biological process associations from curated gene annotations
Measurement: association by literature curation

Genes (10):
- BAIAP3 (BAI1 associated protein 3)
- BGLAP (bone gamma-carboxyglutamate protein)
- DTNBP1 (dystrobrevin binding protein 1)
- GPER1 (G protein-coupled estrogen receptor 1)
- GPR158 (G protein-coupled receptor 158)
- MICU3 (mitochondrial calcium uptake 3)
- NLGN1 (neuroligin 1)
- SLC18A3 (solute carrier family 18 member A3)
- SLC4A8 (solute carrier family 4 member 8)
- STX1B (syntaxin 1B)

Set: positive regulation of neurotransmitter secretion
Any process that activates or increases the frequency, rate or extent of the regulated release of a neurotransmitter. (Gene Ontology, GO_0001956)
Link: http://amigo.geneontology.org/amigo/term/GO:0001956
